MHC class I antigen G (HLA-G)
Therapeutic Target Database, clinical trial target

Gene: HLA-G
Synonyms: HLA G antigen; MHC class I antigen G
Class: MHC class I
Function: Non-classical major histocompatibility class Ib molecule involved in immune regulatory processes at the maternal-fetal interface. In complex with B2M/beta-2 microglobulin binds a limited repertoire of nonamer self-peptides derived from intracellular proteins including histones and ribosomal proteins. Peptide-bound HLA-G-B2M complex acts as a ligand for inhibitory/activating KIR2DL4, LILRB1 and LILRB2 receptors on uterine immune cells to promote fetal development while maintaining maternal-fetal tolerance. Upon interaction with KIR2DL4 and LILRB1 receptors on decidual NK cells, it triggers NK cell senescence-associated secretory phenotype as a molecular switch to promote vascular remodeling and fetal growth in early pregnancy. Through interaction with KIR2DL4 receptor on decidual macrophages induces proinflammatory cytokine production mainly associated with tissue remodeling. Through interaction with LILRB2 receptor triggers differentiation of type 1 regulatory T cells and myeloid-derived suppressor cells, both of which actively maintain maternal-fetal tolerance. May play a role in balancing tolerance and antiviral-immunity at maternal-fetal interface by keeping in check the effector functions of NK, CD8+ T cells and B cells. Reprograms B cells toward an immune suppressive phenotype via LILRB1. May induce immune activation/suppression via intercellular membrane transfer (trogocytosis), likely enabling interaction with KIR2DL4, which resides mostly in endosomes. Through interaction with the inhibitory receptor CD160 on endothelial cells may control angiogenesis in immune privileged sites.

Drugs by highest clinical status
Phase 1: TTX-080
